Organism: Bos taurus
Source: Gene Ontology annotations
Aspect: biological process
Evidence codes: IEA electronic annotation

Genes annotated directly (1):
- SLC7A9 (solute carrier family 7 member 9): involved in, IEA

Further genes annotated to more specific terms (15):
- SLC25A29 (solute carrier family 25 member 29)
- LOC525820 (cationic amino acid transporter 3)
- SLC7A2 (solute carrier family 7 member 2)
- SLC7A7 (solute carrier family 7 member 7)
- SLC15A4 (solute carrier family 15 member 4)
- SLC7A6 (solute carrier family 7 member 6)
- SLC47A1 (solute carrier family 47 member 1)
- SLC38A9 (solute carrier family 38 member 9)
- SLC7A1 (solute carrier family 7 member 1)
- SLC7A3 (solute carrier family 7 member 3)
- MGC138914 (uncharacterized LOC512219)
- SLC22A2 (solute carrier family 22 member 2)
- TMEM44 (transmembrane protein 44)
- SLC66A1 (solute carrier family 66 member 1)
- LOC504861 (solute carrier family 7 (cationic amino acid transporter, y+ system), member 3-like)

GO term: basic amino acid transmembrane transport
The directed movement of basic amino acids from one side of a membrane to the other.
Identifier: GO:1990822
Parent terms: is a amino acid transmembrane transport; is a basic amino acid transport
Child terms with annotated genes: basic amino acid transmembrane export from vacuole (2); L-histidine transmembrane export from vacuole (1); L-arginine transmembrane transport (14)
